GO term: histone H3K4me/H3K4me2/H3K4me3 demethylase activity
Species: Arabidopsis thaliana
Database: Gene Ontology annotations
Description: Catalysis of the removal of a methyl group from a tri, a di or a monomethyl-lysine residue at position 4 of the histone H3 protein. This is a dioxygenase reaction that is dependent on Fe(II) and 2-oxoglutarate.
Identifier: GO:0034647
Synonyms: histone demethylase activity (H3-K4-me3 specific); histone demethylase activity (H3-trimethyl-K4 specific); histone H3-tri/di/monomethyl-lysine-4 demethylase activity
Parent terms: is a 2-oxoglutarate-dependent dioxygenase activity; is a histone H3K4 demethylase activity
Aspect: molecular function
Evidence codes: EXP inferred from experiment; IBA biological aspect of ancestor; IDA direct assay; IEA electronic annotation; IMP mutant phenotype

Genes annotated directly (4):
- JMJ14 (JUMONJI 14): enables, EXP PMID:19946624; EXP PMID:20177424; EXP PMID:20202164; EXP PMID:29233856; 2 more
- AT1G63490 (transcription factor jumonji (jmjC) domain-containing protein): enables, EXP PMID:31038749; IEA
- PKDM7D (Transcription factor jumonji (jmj) family protein / zinc finger (C5HC2 type) family protein): enables, IDA PMID:30712008; IMP PMID:30712008; IDA PMID:32572214; IBA; 1 more
- MEE27 (Transcription factor jumonji (jmj) family protein / zinc finger (C5HC2 type) family protein): enables, IDA PMID:22555401; IBA

Genes annotated directly: enables, IBA (4):
- AT2G38950 (Transcription factor jumonji (jmj) family protein / zinc finger (C5HC2 type) family protein)
- ELF6 (Zinc finger (C2H2 type) family protein / transcription factor jumonji (jmj) family protein)
- JMJ18 (Transcription factor jumonji (jmj) family protein / zinc finger (C5HC2 type) family protein)
- REF6 (relative of early flowering 6)
